Cerebral Small Vessel Diseases
Homo sapiens, Enrichr library DisGeNET

Set type: genes associated with a disease
Resource: https://www.disgenet.org

Genes (18):
- ACE (angiotensin I converting enzyme)
- AGT (angiotensinogen)
- APOE (apolipoprotein E)
- CDKN2A (cyclin dependent kinase inhibitor 2A)
- COL4A1 (collagen type IV alpha 1 chain)
- COL4A2 (collagen type IV alpha 2 chain)
- CRP (C-reactive protein)
- FOXC1 (forkhead box C1)
- GLA (galactosidase alpha)
- HTRA1 (HtrA serine peptidase 1)
- MEMO1 (mediator of cell motility 1)
- MTHFR (methylenetetrahydrofolate reductase)
- MYLK (myosin light chain kinase)
- NOTCH3 (notch receptor 3)
- PITX2 (paired like homeodomain 2)
- PRNP (prion protein (Kanno blood group))
- REN (renin)
- TGFB1 (transforming growth factor beta 1)
